GO0050680 negative regulation of epithelial cell proliferation
Rattus norvegicus, miEAA, miRWalk GO mature

microRNAs (5):
rno-miR-132-3p, rno-miR-21-5p, rno-miR-221-3p, rno-miR-222-3p, rno-miR-494-3p
